Organism: Homo sapiens
Source: miEAA, miRPathDB GO Biological process mature

microRNAs (1):
- hsa-miR-331-3p

microRNA set: establishment of meiotic spindle localization
